# autosomal dominant intellectual developmental disorder 44

Organism: Homo sapiens
Source: Rat Genome Database disease ontology annotations
Evidence codes: IAGP association of genotype and phenotype

An autosomal dominant intellectual developmental disorder that has material basis in an autosomal dominant mutation of the TRIO gene on chromosome 5p15.2.

Genes annotated directly (1):
- TRIO (trio Rho guanine nucleotide exchange factor): IAGP from ClinVar; IAGP from OMIM; IAGP from ClinVar PMID:22495306; 2 more

Identifier: DOID:0070074
Synonyms: autosomal dominant intellectual developmental disorder 44 with microcephaly; autosomal dominant mental retardation 44; autosomal dominant non-syndromic intellectual disability 44; Mercer-Ba syndrome; MICROGNATHIA-RECURRENT INFECTIONS-BEHAVIORAL ABNORMALITIES-MILD INTELLECTUAL DISABILITY SYNDROME; MRD44
Parent terms: is a autosomal dominant intellectual developmental disorder
